# SHORT STATURE, OLIGODONTIA, DYSMORPHIC FACIES, AND MOTOR DELAY

Organism: Homo sapiens
Source: Rat Genome Database disease ontology annotations
Evidence codes: IAGP association of genotype and phenotype

This is a disease characterized by marked short stature, oligodontia, mild facial dysmorphism, and motor delay.

Genes annotated directly (1):
- POLR3GL (RNA polymerase III subunit GL): IAGP from ClinVar; IAGP from OMIM; IAGP from ClinVar PMID:25741868

Identifier: DOID:9000738
Synonyms: POLR3GL-RELATED CONDITION; SOFM
Parent terms: is a anodontia; is a Facies; is a Dwarfism
